Organism: Homo sapiens
Source: Human Phenotype Ontology gene annotations

Genes with this phenotype in their diseases (17):
- AAAS (aladin WD repeat nucleoporin): triple-A syndrome (OMIM:231550)
- AMOTL1 (angiomotin like 1): craniofaciocardiohepatic syndrome (OMIM:621192, 1/1)
- COL25A1 (collagen type XXV alpha 1 chain): Congenital fibrosis of extraocular muscles (ORPHA:45358, occasional)
- DDX6 (DEAD-box helicase 6): intellectual developmental disorder with impaired language and dysmorphic facies (OMIM:618653, 1/4)
- GMPPA (GDP-mannose pyrophosphorylase A): alacrima, achalasia, and impaired intellectual development syndrome (OMIM:615510, 3/11)
- KCTD1 (potassium channel tetramerization domain containing 1): scalp-ear-nipple syndrome (OMIM:181270, 1/17)
- KIF21A (kinesin family member 21A): Congenital fibrosis of extraocular muscles (ORPHA:45358, occasional)
- LOXL1 (lysyl oxidase like 1): exfoliation syndrome (OMIM:177650)
- PHOX2A (paired like homeobox 2A): Congenital fibrosis of extraocular muscles (ORPHA:45358, occasional)
- PMP22 (peripheral myelin protein 22): Charcot-Marie-Tooth disease type 1E (ORPHA:90658, occasional)
- SH3TC2 (SH3 domain and tetratricopeptide repeats 2): Charcot-Marie-Tooth disease type 4C (ORPHA:99949, occasional)
- SIN3A (SIN3 transcription regulator family member A): chromosome 15q24 deletion syndrome (OMIM:613406)
- TMEM67 (transmembrane protein 67): nephronophthisis 11 (OMIM:613550, 1/7)
- TUBA1A (tubulin alpha 1a): Congenital fibrosis of extraocular muscles (ORPHA:45358, occasional)
- TUBB2B (tubulin beta 2B class IIb): Congenital fibrosis of extraocular muscles (ORPHA:45358, occasional)
- TUBB3 (tubulin beta 3 class III): Congenital fibrosis of extraocular muscles (ORPHA:45358, occasional)
- WSB2 (WD repeat and SOCS box containing 2): Luo-Agrawal neurodevelopmental syndrome (OMIM:621552, 1/1)

Phenotype: Anisocoria
Anisocoria, or unequal pupil size, may represent a benign physiologic variant or a manifestation of disease.
Identifier: HP:0009916
Synonyms: Asymmetric pupil sizes; Asymmetry of the pupils; Unequal pupil dilatation; Unequal pupil size
Parent terms: is a Abnormal pupil morphology
